MP_ABNORMAL_AUTOPHAGOSOME_FORMATION
Mus musculus, MSigDB 2026.2.Mm, Mammalian Phenotype Ontology

any anomaly in the formation of a double membrane-bounded structure, the autophagosome, that occurs when a specialized membrane sac, called the isolation membrane, starts to enclose a portion of the cytoplasm

Exact source: MP:0030939

Members (9):
- Atg3 (autophagy related 3)
- BC004004 (cDNA sequence BC004004)
- Actrt3 (actin related protein T3)
- Gbf1 (golgi-specific brefeldin A-resistance factor 1)
- Map1s (microtubule-associated protein 1S)
- Nrbf2 (nuclear receptor binding factor 2)
- Atg9a (autophagy related 9A)
- Whamm (WAS protein homolog associated with actin, golgi membranes and microtubules)
- Atg16l1 (autophagy related 16 like 1)
